PD000602
Homo sapiens, Probes & Drugs

Targets (9):
- MAPK1 (mitogen-activated protein kinase 1): biochemical pActivity 4.55
- HPGD (15-hydroxyprostaglandin dehydrogenase): biochemical pActivity 4.8
- RORC (RAR related orphan receptor C): biochemical pActivity 5.5
- FTL (ferritin light chain): biochemical pActivity 4.5
- KDM4E (lysine demethylase 4E): biochemical pActivity 4.4
- ALOX15 (arachidonate 15-lipoxygenase): biochemical pActivity 4.7
- MAPT (microtubule associated protein tau): biochemical pActivity 4.9
- ALDH1A1 (aldehyde dehydrogenase 1 family member A1): biochemical pActivity 4.4
- HSD17B10 (hydroxysteroid 17-beta dehydrogenase 10): biochemical pActivity 4.4
